# LY334370

Organism: Homo sapiens
Source: DSigDB
Evidence: PubChem bioassay activity

Targets (2):
- HTR1A (5-hydroxytryptamine receptor 1A)
- HTR1F (5-hydroxytryptamine receptor 1F)
